# ICD10:E702

Organism: Homo sapiens
Source: DISEASES (Jensen lab), knowledge channel; confidence from 1 to 5

Genes annotated directly (1):
- HGD (homogentisate 1,2-dioxygenase): confidence 5, MedlinePlus
